POLR2L
Homo sapiens, Enrichr library BioPlex 2017

Set type: proteins that physically interact with the named protein or belong to its complex
Resource: http://bioplex.hms.harvard.edu/

Genes (15):
- GPN2 (GPN-loop GTPase 2)
- RCCD1 (RCC1 domain containing 1)
- POLR2M (RNA polymerase II subunit M)
- GPN3 (GPN-loop GTPase 3)
- RPRD1B (regulation of nuclear pre-mRNA domain containing 1B)
- POLR3D (RNA polymerase III subunit D)
- SKAP1 (src kinase associated phosphoprotein 1)
- POLR1C (RNA polymerase I and III subunit C)
- ASB6 (ankyrin repeat and SOCS box containing 6)
- POLR2G (RNA polymerase II subunit G)
- LMO2 (LIM domain only 2)
- POLR2E (RNA polymerase II, I and III subunit E)
- POLR2D (RNA polymerase II subunit D)
- POLR3GL (RNA polymerase III subunit GL)
- PIH1D1 (PIH1 domain containing 1)
